GO term: plasma membrane (part 5 of 5)
Species: Arabidopsis thaliana
Database: Gene Ontology annotations
Description: The membrane surrounding a cell that separates the cell from its external environment. It consists of a phospholipid bilayer and associated proteins.
Identifier: GO:0005886
Synonyms: cell membrane; cellular membrane; cytoplasmic membrane; plasmalemma
Parent terms: is a membrane; part of cell periphery
Child terms with annotated genes: plasmodesmatal desmotubule (5); plasmodesmatal plasma membrane (1); external side of plasma membrane (4); cytoplasmic side of plasma membrane (28); lateral plasma membrane (6); extrinsic component of plasma membrane (12); plasma membrane region (43); plasma membrane protein complex (28)
Aspect: cellular component
Evidence codes: EXP inferred from experiment; HDA high-throughput direct assay; IBA biological aspect of ancestor; IDA direct assay; IEA electronic annotation; IGI genetic interaction; IMP mutant phenotype; IPI physical interaction; ISM sequence model; ISS sequence or structural similarity; NAS non-traceable author statement; TAS traceable author statement

Genes annotated directly, continued:
- TPI: located in, HDA PMID:17644812
- TPLATE: located in, IDA PMID:21187379; HDA PMID:22923678
- TPX1: located in, HDA PMID:17644812
- TRE1: located in, IDA PMID:17673210; EXP PMID:35088230; IEA; ISM
- TRM7: located in, HDA PMID:14506206
- TRN2: is active in, IBA | located in, IDA PMID:35310653
- TRP1: located in, IDA PMID:19567478
- TRS120: located in, HDA PMID:28887381
- TRX3: located in, HDA PMID:17644812
- TRX5: located in, HDA PMID:17644812; IDA PMID:23087001; IDA PMID:37797370
- TSB1: located in, HDA PMID:22923678
- TTL: located in, EXP PMID:15319482; IEA
- TTL3: is active in, IDA PMID:36383676 | located in, IDA PMID:31189737
- TUA1: located in, HDA PMID:17644812
- TUA3 (tubulin alpha-3): located in, HDA PMID:17644812
- TUA4: located in, HDA PMID:15060130
- TUA6 (Tubulin/FtsZ family protein): located in, HDA PMID:17644812
- TUB2: located in, HDA PMID:17644812
- TUB4: located in, HDA PMID:22923678
- TUB5: located in, HDA PMID:17644812
- TUB7: located in, HDA PMID:22923678
- TUB9: located in, HDA PMID:17644812
- Tudor1: located in, HDA PMID:28887381
- TWD1: located in, IDA PMID:12410806; EXP PMID:14517332; EXP PMID:15133126; IDA PMID:35512423; 2 more
- UBC28: located in, HDA PMID:17644812
- UBC36: located in, HDA PMID:17644812
- UBQ3: located in, HDA PMID:28887381
- UCC2: is active in, IBA | located in, IDA PMID:12805588; IEA
- UCN: is active in, IBA | located in, IDA PMID:22927420
- UCP2: located in, HDA PMID:22923678
- UGE1: located in, HDA PMID:17644812
- UGP1: located in, HDA PMID:17644812
- UGP2: located in, HDA PMID:17644812
- UMAMIT11: is active in, IBA | located in, IDA PMID:26628011
- UMAMIT14 (nodulin MtN21 /EamA-like transporter family protein): is active in, IBA | located in, IDA PMID:26628011
- UMAMIT20: is active in, IBA | located in, IDA PMID:39554049
- UMAMIT28: is active in, IBA | located in, IDA PMID:26628011
- UMAMIT29: is active in, IDA PMID:37076627; IBA | located in, IDA PMID:26628011
- UNE18: located in, HDA PMID:28887381
- UPS5: located in, IDA PMID:31862838
- UXS6: located in, HDA PMID:17644812; ISM
- VAB1: is active in, IBA | located in, HDA PMID:17644812; ISM
- VAB2 (ATPase, V1 complex, subunit B protein): is active in, IBA | located in, HDA PMID:28887381; ISM
- VAMP711: located in, HDA PMID:17644812
- VAMP713: located in, HDA PMID:28887381
- VAMP721: is active in, IBA | located in, EXP PMID:15342965; TAS PMID:15876431; HDA PMID:17644812; IDA PMID:37659090; 1 more
- VAMP724: is active in, IBA | located in, EXP PMID:15342965; TAS PMID:15876431; IDA PMID:36130166; IEA
- VAMP725: is active in, IBA | located in, EXP PMID:15342965; TAS PMID:15876431; IEA
- VAMP726: is active in, IBA | located in, EXP PMID:15342965; TAS PMID:15876431; IDA PMID:36130166; IEA
- VAP27-1: is active in, IBA | located in, HDA PMID:17644812; ISM
- VAP27-2: is active in, IBA | located in, HDA PMID:17644812
- VDAC1: located in, HDA PMID:15060130
- VDAC3: located in, HDA PMID:15060130; HDA PMID:17644812; IEA
- VDAC4: located in, HDA PMID:15060130; IEA
- VGD1: located in, EXP PMID:15659637; IEA
- VHA-A: located in, HDA PMID:17644812
- VHA-A3: located in, HDA PMID:17644812; HDA PMID:28887381
- VIP3: located in, HDA PMID:28887381
- VLN4: located in, HDA PMID:28887381
- VMA10: located in, HDA PMID:15060130; IEA
- VPS20.2: located in, IDA PMID:24812106; HDA PMID:28887381
- VSR1: located in, IDA PMID:10561538
- VTC4: located in, HDA PMID:17644812
- VTE1: located in, HDA PMID:28887381
- VTI1B: located in, EXP PMID:15342965; IDA PMID:15797025; IEA
- WAK1: is active in, IBA | located in, IDA PMID:10380805; IEA; ISS PMID:11554472
- WAK2: is active in, IBA | located in, IDA PMID:10380805; IEA
- WAK3: is active in, IBA | located in, IDA PMID:10380805; IEA
- WAK4: is active in, IBA | located in, IDA PMID:10380805; IEA
- WAK5: is active in, IBA | located in, IDA PMID:10380805; IEA
- WAKL4: is active in, IBA | located in, IDA PMID:16286448
- WAT1: is active in, IBA | located in, HDA PMID:15060130
- WAV2: is active in, IBA | located in, IDA PMID:15659627; IEA
- WIH1 (cysteine-rich TM module stress tolerance protein): is active in, IBA | located in, IDA PMID:29272523; IEA
- WIH2: is active in, IBA | located in, HDA PMID:15060130; IEA
- WIH3: is active in, IBA | located in, IDA PMID:29272523; IEA
- WIN2: located in, HDA PMID:28887381
- WOL: is active in, IBA | located in, ISS
- WR3: located in, HDA PMID:17644812; IEA
- XBAT34: located in, IDA PMID:41774436
- XBAT35: located in, IDA PMID:41774436
- XDH1: located in, HDA PMID:28887381
- XDH2: located in, HDA PMID:28887381
- XTH17: located in, EXP PMID:24948835; IEA
- XTH24: located in, HDA PMID:17644812
- XTH31: located in, EXP PMID:23204407; IEA
- XTH33: located in, EXP PMID:19154201; IDA PMID:33932060; IEA
- XYP1: located in, HDA PMID:14517339; IEA; ISM
- XYP2: located in, HDA PMID:14517339; IEA; ISM
- YDA: located in, IDA PMID:25843888; IEA
- YLMG1-2: located in, HDA PMID:28887381
- YSL1: is active in, IBA | located in, IDA PMID:20625001
- YSL2: is active in, IBA | located in, HDA PMID:14506206; IEA
- YSL3: is active in, IBA | located in, IDA PMID:20625001
- ZAC: located in, IDA PMID:11202441; IEA
- ZAR1: located in, EXP PMID:30948527; IEA
- ZIFL1: is active in, IBA | located in, IDA PMID:23524662; IEA; ISM
- ZIP2: is active in, IBA | located in, HDA PMID:15060130; IEA

Genes annotated directly: is active in, IBA | located in, IEA (190):
KUP9, AT1G61480, AT5G60080, ENODL20, SRF6, AT3G26700, PRK3, AT1G11410, AT2G19210, ANX2, RAC6, FLA6, ENODL18, AT3G55390, GSL1, ENODL5, GSL11, AT2G38480, PERK10, KUP6, FLA5, AT1G61430, REN1, AT3G07320, AT2G40116,
AT1G52310, AT2G14440, PLC1, AT5G62820, AT1G61360, AT3G23770, ZIP8, AT3G13900, ENODL8, AT1G66830, AT3G09450, PERK3, GSL03, ROPGEF9, RK1, AT2G17170, APK1A, AT5G64790, PERK15, KUP10, AT3G24330, BSK11, AT1G61420, MSL5, AT1G61400,
ROPGEF8, CNGC13, AT1G03700, AT3G16180, AT1G11300, AT2G14510, CNGC10, CNGC11, ENODL6, AT2G39518, AT5G18220, ENODL3, TRH1, ANX1, PERK2, AT1G60160, PLC4, GSL09, CalS7, AT3G04010, FUR1, AT3G21340, AT5G14880, PERK14, ZIP1,
ZIP11, AT4G27290, ENODL10, HAK5, AT5G01020, AT1G67520, AT4G25830, AT2G04300, SUC7, ZIP3, AT1G79780, AT1G61460, CRLK2, CES101, D6PKL2, RLP45, AT1G11820, AT1G61370, ENODL21, PHOT1, MCA1, RLP39, PERK9, PIP2;8, ENODL7,
AT5G60090, PLC8, SERK5, PERK5, ZIP7, AT2G19230, SUC6, TPK4, AT1G61390, AT2G07180, CNGC3, AT3G46340, AT4G03540, SRF4, AT5G61910, AT2G28590, AT5G44550, AT4G03230, AT2G05790, BSK4, IRT2, AT1G52190, GSL04, CNGC16, AT1G02630,
KUP3, AT3G09990, AT5G59670, AT5G40300, AT4G28350, AT1G51890, AT4G11900, AT1G60630, AT1G61500, ENT7, AT4G27300, UCC3, LECRKA4.2, ENODL4, AT1G11303, AT1G68780, AT1G69790, PLC5, AT1G10800, AT2G17000, PRK1, AT4G11655, AT1G11280, AT5G63710, AT5G67460,
AT3G25670, ZIP5, AT1G49730, AT4G05140, PK1B, RIC6, AT2G36330, AT1G78530, ENODL16, FLA14, D6PKL1, ROPGEF5, FLA3, AT1G11340, B120, HERK2, ZIP10, SUC8, CALS1, ENODL12, UCC1, KUP5, BSK9, PERK7, SRF5,
AT1G80640, AT5G20870, CALS5, AT1G61490, RK2, AT3G09550, AT5G24318, AT1G61440, PERK6, CLC2, AT1G26970, ROPGEF14, LECRKA4.3, AT1G61610, AT3G55430

Genes annotated directly: located in, ISS; IEA (76):
- ASG5 (Protein kinase superfamily protein)
- AT1G19830 (SAUR-like auxin-responsive protein family)
- AT1G24030 (Protein kinase superfamily protein)
- AT1G29420 (SAUR-like auxin-responsive protein family)
- AT1G29430 (SAUR-like auxin-responsive protein family)
- AT1G29450 (SAUR-like auxin-responsive protein family)
- AT1G29460 (SAUR-like auxin-responsive protein family)
- AT1G29490 (SAUR-like auxin-responsive protein family)
- AT1G29500 (SAUR-like auxin-responsive protein family)
- AT1G36622 (uncharacterized protein)
- AT1G36640 (uncharacterized protein)
- AT1G53110 (proton pump-interactor)
- AT1G54957 (uncharacterized protein)
- AT1G65481 (uncharacterized protein)
- AT1G66880 (Protein kinase superfamily protein)
- AT1G69160 (suppressor)
- AT1G75580 (SAUR-like auxin-responsive protein family)
- AT2G16580 (SAUR-like auxin-responsive protein family)
- AT2G18010 (SAUR-like auxin-responsive protein family)
- AT2G21220 (SAUR-like auxin-responsive protein family)
- AT2G24195 (uncharacterized protein)
- AT2G27080 (Late embryogenesis abundant (LEA) hydroxyproline-rich glycoprotein family)
- AT2G41451 (glycosyltransferase-like protein)
- AT3G20530 (Protein kinase superfamily protein)
- AT3G57200 (glycosyltransferase-like protein)
- AT4G34760 (SAUR-like auxin-responsive protein family)
- AT4G38860 (SAUR-like auxin-responsive protein family)
- AT5G00585 (miscRNA)
- AT5G18030 (SAUR-like auxin-responsive protein family)
- AT5G27765 (uncharacterized protein)
- AT5G36690 (proton pump-interactor)
- AT5G36780 (proton pump-interactor)
- AT5G36907 (uncharacterized protein)
- AT5G36925 (uncharacterized protein)
- AT5G44565 (uncharacterized protein)
- AT5G44567 (uncharacterized protein)
- AT5G44570 (uncharacterized protein)
- AT5G44572 (uncharacterized protein)
- AT5G44574 (uncharacterized protein)
- AT5G44575 (uncharacterized protein)
- AT5G44578 (uncharacterized protein)
- AT5G44580 (uncharacterized protein)
- AT5G44582 (uncharacterized protein)
- AT5G51465 (uncharacterized protein)
- JAZ1 (jasmonate-zim-domain protein 1)
- PPI2 (proton pump interactor 2)
- PYL10 (PYR1-like 10)
- PYL11 (PYR1-like 11)
- PYL12 (PYR1-like 12)
- PYL13 (PYR1-like 13)
- PYL2 (PYR1-like 2)
- PYL3 (PYR1-like 3)
- PYL5 (Polyketide cyclase/dehydrase and lipid transport superfamily protein)
- PYL7 (PYR1-like 7)
- RCAR1 (regulatory component of ABA receptor 1)
- RTFL14 (ROTUNDIFOLIA like 14)
- RTFL2 (ROTUNDIFOLIA like 2)
- RTFL21 (ROTUNDIFOLIA like 21)
- RTFL3 (ROTUNDIFOLIA like 3)
- RTFL4 (ROTUNDIFOLIA like 4)
- RTFL5 (ROTUNDIFOLIA like 5)
- RTFL9 (ROTUNDIFOLIA like 9)
- SAUR15 (SAUR-like auxin-responsive protein family)
- SAUR20 (SAUR-like auxin-responsive protein family)
- SAUR22 (SAUR-like auxin-responsive protein family)
- SAUR23 (SAUR-like auxin-responsive protein family)
- SAUR24 (SAUR-like auxin-responsive protein family)
- SAUR26 (SAUR-like auxin-responsive protein family)
- SAUR27 (SAUR-like auxin-responsive protein family)
- SAUR28 (SAUR-like auxin-responsive protein family)
- SAUR29 (SAUR-like auxin-responsive protein family)
- SAUR68 (SAUR-like auxin-responsive protein family)
- SAUR9 (SAUR-like auxin-responsive protein family)
- TED6 (tracheary element differentiation-related 6)
- TED7 (tracheary element differentiation-related 7)
- XCP2 (xylem cysteine peptidase 2)

Genes annotated directly: is active in, IBA (467):
ABCB20, ABCC13, ABCG10, ABCG19, ABCG2, ABCG23, ABCG4, ABCG5, ABCG8, ACA.l, ACA1, ACA2, ACA4, AGC1.5, AGC1.7, AGC2-1, AGD4, ALA2, ALIS1, ALIS5, AMT1;5, ANN5, ANN6, ANNAT2, ANNAT3,
ANNAT4, ANNAT7, ANNAT8, AP4.3A, ARAC9, ARCK1, ARPN, AST56, AST91, AT1G05640, AT1G07550, AT1G07560, AT1G07710, AT1G08670, AT1G10090, AT1G10900, AT1G16260, AT1G16360, AT1G17910, AT1G19230, AT1G19390, AT1G21790, AT1G22480, AT1G24650, AT1G26130,
AT1G28390, AT1G30800, AT1G33260, AT1G43580, AT1G45063, AT1G49100, AT1G50630, AT1G51270, AT1G51620, AT1G51805, AT1G51810, AT1G51820, AT1G51830, AT1G51860, AT1G51870, AT1G51910, AT1G53820, AT1G54320, AT1G57980, AT1G60890, AT1G61475, AT1G61760, AT1G63550, AT1G63570, AT1G63600,
AT1G65190, AT1G65250, AT1G66460, AT1G67470, AT1G67900, AT1G68710, AT1G69730, AT1G69860, AT1G72220, AT1G72230, AT1G72460, AT1G72540, AT1G72700, AT1G77280, AT2G01680, AT2G04940, AT2G15300, AT2G15320, AT2G16750, AT2G20760, AT2G23200, AT2G23450, AT2G26600, AT2G26720, AT2G27270,
AT2G28960, AT2G28970, AT2G28990, AT2G29000, AT2G29870, AT2G31050, AT2G31820, AT2G35460, AT2G35970, AT2G36350, AT2G38070, AT2G39640, AT2G42290, AT2G44830, AT2G46850, AT3G11490, AT3G13690, AT3G14910, AT3G15800, AT3G17675, AT3G20590, AT3G20610, AT3G21080, AT3G21450, AT3G21590,
AT3G21600, AT3G22910, AT3G23350, AT3G25490, AT3G27870, AT3G44220, AT3G45660, AT3G45690, AT3G45710, AT3G45720, AT3G45810, AT3G46350, AT3G46370, AT3G46400, AT3G46420, AT3G46540, AT3G46570, AT3G46760, AT3G49970, AT3G50230, AT3G51250, AT3G51890, AT3G51990, AT3G52470, AT3G52530,
AT3G52640, AT3G53330, AT3G53840, AT3G54510, AT3G57160, AT3G57640, AT3G57700, AT3G57720, AT3G57730, AT3G57740, AT3G57760, AT3G57770, AT3G60270, AT3G61720, AT3G63380, AT4G00960, AT4G01380, AT4G03820, AT4G05220, AT4G08878, AT4G10390, AT4G13000, AT4G18205, AT4G18220, AT4G20080,
AT4G20450, AT4G29990, AT4G31110, AT4G31250, AT4G32000, AT4G34480, AT4G35030, AT4G35655, AT4G35870, AT4G35985, AT4G37250, AT4G38050, AT4G39110, AT5G03640, AT5G05657, AT5G06330, AT5G11020, AT5G11570, AT5G11710, AT5G12970, AT5G16900, AT5G22150, AT5G22160, AT5G22200, AT5G22400,
AT5G23170, AT5G23700, AT5G26330, AT5G38990, AT5G39000, AT5G40030, AT5G42440, AT5G43020, AT5G44760, AT5G46080, AT5G46150, AT5G47800, AT5G53010, AT5G53730, AT5G54710, AT5G59650, AT5G59680, AT5G60010, AT5G60070, AT5G61350, AT5G63270, AT5G66790, ATCSLB05, AtIPCS3, ATL3,
ATPUP13, ATPUP20, BOR5, Cand8, CAT1, CAT3, CAT7, CBL2, CBL6, COPT1, COPT3, COPT4, COPT5, CR88, CRCK3, CRK10, CRK11, CRK12, CRK13, CRK14, CRK15, CRK16, CRK18, CRK19, CRK20,
CRK21, CRK22, CRK23, CRK24, CRK25, CRK26, CRK27, CRK30, CRK31, CRK33, CRK34, CRK37, CRK38, CRK4, CRK41, CRK7, CRK8, CSLB01, CSLB03, CSLB04, CSLD1, CSLD2, CSLD4, CSLD5, CSLD6,
CSLE1, DAW1, EIN2, EMB1290, ENODL19, ENODL22, ENT1, FRK1, FRO3, FTIP1, GGT1, GGT4, HEXO1, HSP81-2, Hsp81.4, Hsp89.1, IKU2, KAT2, KCO1, KCO2, KCO3, KCO5, KCO6, KEU, KIPK,
KT2/3, KT5, MEE48, MTPA1, MTPA2, MTPB1, NCS1, NET1B, NET1D, NET2B, NET2C, NET2D, NHL22, NHL25, NHX2, NHX4, NHX5, NHX6, NIP3;1, NIP4;2, NIP7;1, NOI, NRT2.6, OCT3, OPT1,
OPT2, OPT4, OPT5, OPT6, OPT7, OPT8, OPT9, PHT1;2, PHT1;5, PHT1;6, PHT1;8, PHT2;1, PHYC, PID2, PIP5K5, PIP5K6, PIP5K9, PIPK10, PIPK11, PLDALPHA2, PLDALPHA3, PLDBETA1, PLDBETA2, PLDGAMMA2, PLDGAMMA3,
PLDP1, PLDP2, PLIM2a, PLIM2b, PLIM2c, PRK4, PUP10, PUP11, PUP12, PUP15, PUP16, PUP17, PUP19, PUP2, PUP3, PUP4, PUP5, PUP6, PUP7, PUP8, RFO1, RHD2, RHS6, RIP4, RLK,
ROPGEF10, ROPGEF11, ROPGEF13, ROPGEF2, ROPGEF3, ROPGEF6, RXW8, SEC1A, SEC1B, SEC3B, SKOR, SNAP29, SNAP30, SPIK, SRF2, SULTR1;1, SULTR1;3, SULTR2;1, SULTR3;1, SULTR3;2, SULTR3;5, SULTR4;1, SULTR4;2, SYP112, SYP123,
SYP125, TDT, TET10, TET11, TET12, TET13, TET14, TET15, TET16, TET17, TET4, TET5, TET6, TRANS11, UCNL, UMAMIT1, UMAMIT10, UMAMIT12, UMAMIT13, UMAMIT15, UMAMIT16-psi, UMAMIT17, UMAMIT19, UMAMIT2, UMAMIT21,
UMAMIT22, UMAMIT23, UMAMIT24, UMAMIT25, UMAMIT26, UMAMIT27, UMAMIT3, UMAMIT30, UMAMIT31, UMAMIT32, UMAMIT33, UMAMIT34, UMAMIT35, UMAMIT36, UMAMIT37, UMAMIT38, UMAMIT4, UMAMIT40, UMAMIT41, UMAMIT42, UMAMIT44, UMAMIT45, UMAMIT46, UMAMIT47, UMAMIT6,
UMAMIT7, UMAMIT8, UMAMIT9, VAMP723, WAG1, WAG2, WAKL1, WAKL10, WAKL3, WAKL5, WLIM1, WLIM2a, WLIM2b, ZAT, ZIF1, ZIP4, ZIP6

Genes annotated directly: located in, ISM (438):
ABC4, ABCA4, ABCA6, ABCF1, ABCF4, ABCG24, ABCI21, ADS1, ALF5, ALMT9, AME3, AMP1, APE2, ARD1, ARD3, ARD4, ARFD1A, AT1G02405, AT1G03270, AT1G03370, AT1G05270, AT1G05785, AT1G05790, AT1G05840, AT1G06330,
AT1G06470, AT1G06890, AT1G07650, AT1G08900, AT1G09195, AT1G10890, AT1G11670, AT1G12450, AT1G12500, AT1G12600, AT1G14250, AT1G14270, AT1G15150, AT1G15160, AT1G15180, AT1G16560, AT1G18000, AT1G18010, AT1G19490, AT1G19980, AT1G20760, AT1G21070, AT1G21245, AT1G23465, AT1G29730,
AT1G29740, AT1G29780, AT1G29960, AT1G31255, AT1G31730, AT1G33080, AT1G33090, AT1G33590, AT1G33610, AT1G33612, AT1G33670, AT1G45160, AT1G47530, AT1G47885, AT1G48230, AT1G53420, AT1G53530, AT1G53660, AT1G53800, AT1G54730, AT1G56120, AT1G61100, AT1G61890, AT1G62130, AT1G62760,
AT1G62950, AT1G63010, AT1G63295, AT1G64820, AT1G66780, AT1G67300, AT1G68470, AT1G69325, AT1G69990, AT1G70350, AT1G71300, AT1G72390, AT1G74130, AT1G74140, AT1G74620, AT1G75170, AT1G76670, AT1G77610, AT1G79985, AT1G80510, AT2G01070, AT2G02170, AT2G02370, AT2G02780, AT2G03810,
AT2G04070, AT2G07698, AT2G10940, AT2G14695, AT2G15340, AT2G16620, AT2G16800, AT2G16835, AT2G16990, AT2G17990, AT2G18196, AT2G18240, AT2G20650, AT2G20870, AT2G21510, AT2G24230, AT2G26380, AT2G28315, AT2G28755, AT2G30460, AT2G31040, AT2G32340, AT2G33205, AT2G34300, AT2G39130,
AT2G40420, AT2G41190, AT2G41905, AT2G42450, AT2G45850, AT2G45870, AT3G01730, AT3G01930, AT3G02960, AT3G03180, AT3G03620, AT3G05110, AT3G10116, AT3G10290, AT3G10470, AT3G10810, AT3G10880, AT3G11320, AT3G11420, AT3G12190, AT3G13070, AT3G14075, AT3G14170, AT3G14410, AT3G14970,
AT3G15120, AT3G15220, AT3G17365, AT3G17430, AT3G19100, AT3G20790, AT3G23550, AT3G26590, AT3G27416, AT3G28510, AT3G28600, AT3G28610, AT3G28790, AT3G29075, AT3G29800, AT3G30390, AT3G45940, AT3G47000, AT3G48940, AT3G49050, AT3G49370, AT3G49420, AT3G50380, AT3G51360, AT3G53930,
AT3G54760, AT3G54780, AT3G56760, AT3G56891, AT3G57680, AT3G61030, AT3G61320, AT4G00290, AT4G00500, AT4G00610, AT4G00670, AT4G03010, AT4G08430, AT4G09160, AT4G12000, AT4G14230, AT4G14240, AT4G14780, AT4G16070, AT4G16162, AT4G17140, AT4G19390, AT4G21020, AT4G21910, AT4G22740,
AT4G22830, AT4G22850, AT4G23030, AT4G24204, AT4G24340, AT4G24350, AT4G26470, AT4G26550, AT4G27280, AT4G27680, AT4G28940, AT4G30250, AT4G32272, AT4G35335, AT4G36580, AT4G36970, AT4G38250, AT5G01280, AT5G01430, AT5G02170, AT5G05310, AT5G05820, AT5G07150, AT5G07820, AT5G10420,
AT5G11230, AT5G11720, AT5G14210, AT5G15240, AT5G17010, AT5G17700, AT5G17740, AT5G18700, AT5G19740, AT5G22320, AT5G27970, AT5G28235, AT5G35380, AT5G37450, AT5G37710, AT5G38240, AT5G38250, AT5G41390, AT5G42420, AT5G42620, AT5G43680, AT5G45570, AT5G47455, AT5G49770, AT5G49780,
AT5G49900, AT5G50140, AT5G50740, AT5G52030, AT5G52140, AT5G53540, AT5G55560, AT5G55960, AT5G56020, AT5G57100, AT5G60750, AT5G60800, AT5G62130, AT5G62750, AT5G63410, AT5G64690, AT5G66330, ATA20, ATARCA, ATARD2, AtCDC48B, ATRER1A, ATRER1C1, AXL, AXR1,
BCP1, BCS1, BGLU1, BGLU10, BGLU11, BGLU3, BGLU4, BGLU45, BGLU47, BGLU5, BGLU7, BGLU8, BGLU9, BI1, CAP1, CAX7, CCP1, CDC48B, CDPK2, CDPK9, CDS4, CDS5, CIP4.1, CIPK12, CIPK15,
CIPK22, CIPK3, CLUB, CML43, CPK1, CPK15, CPK18, CPK19, CPK2, CPK20, CPK22, CPK23, CPK25, CPK31, CPK4, CPL3, CRK, CRK1, CRK3, DAR7, DRT100, EDA18, emb1211, ERL2, FDM2,
FLA18, FLU, FTSH12, FtsHi1, GAUT7, GDPD4, GLB3, GONST1, GONST2, GONST3, GONST5, GRIK1, GRL, HIT1, HMA3, IAR1, IREG3, KIN11, LDA, LPP4, LRX2, LRX3, MAPKKK13, MNS1, MOL1,
MPI7, MPK11, MSL2, MSL3, MSRA5, MSRB4, NAP12, NEK1, NEK3, NEK4, NEK6, Nek7, NIT1, NP3, NPC1, NPC2, NPC3, NPC5, NPC6, NST-K1, NTMC2T2.1, NTMC2T5.1, NTMC2T6.2, PAP1, PDE149,
PDK1, PEX1, PFD6, PIRL1, PLSP1, Plsp2A, PMSR1, PMSR4, PPCK1, PPT2, PRA1.B1, PRA1.B2, PRA1.B3, PRA1.B4, PRA1.B6, PRA1.E, PRA1.F1, PRA1.F4, PRA7, PS1, PYD1, QWRF8, RBK2, RER1B, RIBA2,
RKF1, RSH1, RSH2, SFR2, SNRK2.10, SNRK2.4, SP1L1, SP1L2, SPPL1, SPPL3, SPPL4, SPPL5, SPX1, SYTB, SYTC, SYTD, TOR, TPP, UNE7, UTR2, UTR5, UTr7, UXS1, UXS3, UXS4,
UXS5, VATG3, VGT1, VHP2;2, VP2, VPS15, WAVE5, WNK3, WNK5, XLG1, XLG2, YLMG2, ZIFL2

Genes annotated directly: is active in, IBA | located in, ISM (87):
ABCG1, ABCG13, ABCG15, ABCG16, ABCG17, ABCG18, ABCG20, ABCG21, ABCG22, ABCG6, AHA10, AT1G21630, AT1G33600, AT1G34110, AT1G34420, AT1G35710, AT1G62320, AT1G69450, AT1G70740, AT2G16230, AT2G21480, AT2G23300, AT2G23830, AT2G33170, AT3G21620,
AT3G28040, AT3G57830, AT4G00170, AT4G02900, AT4G05060, AT4G11230, AT4G15430, AT4G25090, AT4G31100, AT4G39270, AT5G02070, AT5G06940, AT5G25430, AT5G47180, AT5G48940, AT5G63940, AtIPCS1, AtIPCS2, AZG1, AZG2, CBL5, CDPK1, COBL5, CPK14, CPK30,
CRK28, CRK29, CRK32, CRK39, CRK40, CRK5, CSLB02, CSLB06, CSLG1, CSLG2, CSLG3, FRO1, FRO4, FRO7, FRO8, HA5, HA7, HMA5, HYP1, LRR XI-23, NIP4;1, NRT2.2, NRT2.3, OCT2, OCT4,
OCT5, OCT6, PHYA, PHYB, PHYD, PHYE, RBOHB, RLP16, RSH3, VAB3, WAKL2, WAKL6

Genes annotated directly: located in, IEA (309):
AAP3, AAP6, ABCB13, ABCG41, ABCG42, ABCI12, ABI1, ACBP6, ALE2, ALMT1, ALMT12, ArRABA1h, AT1G03103, AT1G03982, AT1G09460, AT1G09870, AT1G12460, AT1G12810, AT1G13670, AT1G17200, AT1G19650, AT1G20970, AT1G21660, AT1G24140, AT1G25530,
AT1G26450, AT1G32190, AT1G47640, AT1G47830, AT1G49405, AT1G52200, AT1G53163, AT1G54953, AT1G55000, AT1G55260, AT1G55690, AT1G58848, AT1G59218, AT1G59970, AT1G61300, AT1G61795, AT1G61860, AT1G62630, AT1G62790, AT1G63350, AT1G63360, AT1G63430, AT1G64210, AT1G64650, AT1G65845,
AT1G66852, AT1G66855, AT1G66870, AT1G67640, AT1G67800, AT1G70450, AT1G73550, AT1G73560, AT1G75370, AT1G76360, AT1G76370, AT1G76770, AT1G76780, AT1G77290, AT1G78520, AT1G79480, AT1G80870, AT2G03505, AT2G04850, AT2G04910, AT2G16380, AT2G17160, AT2G17760, AT2G18180, AT2G19130,
AT2G21520, AT2G21860, AT2G23680, AT2G25770, AT2G27140, AT2G28780, AT2G28940, AT2G29735, AT2G30940, AT2G33260, AT2G34930, AT2G35760, AT2G37200, AT2G40270, AT2G41890, AT2G42930, AT2G43660, AT2G43670, AT2G44290, AT2G44300, AT2G45040, AT2G45590, AT2G46060, AT3G03770, AT3G06035,
AT3G12000, AT3G14380, AT3G15250, AT3G19320, AT3G22235, AT3G22570, AT3G22580, AT3G22600, AT3G22620, AT3G24840, AT3G28250, AT3G48760, AT3G50810, AT3G51330, AT3G51340, AT3G51350, AT3G51370, AT3G52790, AT3G53850, AT3G55050, AT3G56050, AT3G58550, AT3G59070, AT4G00840, AT4G05430,
AT4G09090, AT4G09462, AT4G09464, AT4G09465, AT4G09466, AT4G09467, AT4G11845, AT4G12360, AT4G13600, AT4G14805, AT4G14815, AT4G16165, AT4G16640, AT4G17180, AT4G17660, AT4G22630, AT4G22640, AT4G22650, AT4G22666, AT4G22750, AT4G24140, AT4G24715, AT4G25040, AT4G25390, AT4G25433,
AT4G26830, AT4G29680, AT4G29690, AT4G29700, AT4G32870, AT4G34500, AT4G35880, AT4G36520, AT4G37220, AT4G37235, AT4G39170, AT5G02060, AT5G08200, AT5G10770, AT5G12110, AT5G13900, AT5G17720, AT5G17780, AT5G18500, AT5G19240, AT5G19500, AT5G19930, AT5G20970, AT5G23130, AT5G24080,
AT5G24100, AT5G35370, AT5G35450, AT5G35740, AT5G39390, AT5G39970, AT5G41060, AT5G41900, AT5G44563, AT5G45560, AT5G47070, AT5G47510, AT5G48620, AT5G48750, AT5G50020, AT5G51970, AT5G53600, AT5G53610, AT5G55180, AT5G56160, AT5G60590, AT5G62150, AT5G62290, AT5G63225, AT5G63230,
AT5G63240, AtCaN2, atpI, ATSIK, ATYKT62, AUL1, BDG1, CAN, CHX21, CIPK26, CNGC4, CNGC8, CNGC9, DEX1, DND1, EDA4, emb2410, FH8, G1, GDU1, GEX2, GH9A3, HAI2, HWI1, INT3,
IQD11, LHT1, LHT2, LHT7, MAKR2, MAKR3, MAKR4, MAKR6, MAPR3, MGT1, NAT8, NdhO, PCR1, PDCB4, PDLP1, PDLP2, PDLP3, PDLP4, PDLP6, PDLP7, PERK11, PERK12, PERK13, PI-4KBETA2, PLL3,
PSEUDOSRKA, RAB7A, RABA1e, RABA1f, RABA1g, RABA4C, RABA5d, RABA5E, RABA6b, RABB1a, RABC2b, RABE1e, RABG1, RABG3A, RABG3B, RABG3c, RIC5, RLK1, RLP1, RLP11, RLP12, RLP13, RLP15, RLP18, RLP19,
RLP21, RLP23, RLP24, RLP28, RLP32, RLP35, RLP37, RLP4, RLP40, RLP41, RLP42, RLP48, RLP49, RLP50, RLP53, RLP54, RLP57, RLP6, RLP7, RLP9B, SAUR75, SBT5.4, SDD1, SEC14, SFH12,
SFH3, sks3, SLAH4, STP11, SUT2, TAF13, XBCP3, XCP1, YKT61

Genes annotated directly: located in, IEA; ISM (121):
AT5G01950, AT2G30933, MUB6, AGP21, AT3G20820, RLP34, RLP2, AT1G73890, AAP8, LAX2, RLP36, RLP3, RLP5, AT3G47090, AGP4, LAX3, AT1G69480, RLP20, AGP14, RPP27, AT2G03260, MUB1, AGP1, AT5G12940, AT1G35350,
AT1G13910, NIT3, MEE62, AGP22, AT3G47110, AGP24, MRLK, AT3G04440, CIPK23, AGP26, AGP3, SHB1, RLP52, AT5G63250, PSKR2, EMS1, RLP43, RLP25, AT2G24130, AT1G26730, AT1G18280, AT3G01760, NIT4, AT1G51340, AGP40,
AGP20, AT1G14040, AGP41, AT5G09370, AT5G13760, PDLP8, MUB4, RLP22, PUT4, PDCB3, FRD3, AT1G29720, AT1G05450, AGP6, AT4G08670, AT1G25500, AT1G13830, AT2G03250, AGP5, AAP5, AT1G71680, AT4G28650, RLP26, AT5G19070, AT5G17830,
RLP47, AGP16, AGP12, AGP9, SCAMP2, AGP25, AT1G61270, AT2G03240, RLP9, AGP7, CPK6, AGP15, AT1G29380, AT3G47570, RLP33, PUT2, SCAMP4, PHO1;H1, PUT1, RLP46, AAP7, AGP13, AT2G45340, AT1G03260, RLP27,
AGP11, MUB5, AGP2, AGP10, RLP56, AT3G03700, AT1G36150, AT1G48640, RLP31, RLP38, AGP19, AGP27, AT3G29060, PMR6, AT4G38640, MUB2, RLP14, AT3G53590, AAP4, NIT2, PUT5

Genes annotated directly: is active in, IBA | located in, IEA; ISM (33):
- COBL1 (COBRA-like protein 1 precursor)
- AT1G68400 (leucine-rich repeat transmembrane protein kinase family protein)
- SOS3 (Calcium-binding EF-hand family protein)
- BRL2 (BRI1-like 2)
- ZIP12 (zinc transporter 12 precursor)
- AT2G41820 (Leucine-rich repeat protein kinase family protein)
- AT1G17230 (Leucine-rich receptor-like protein kinase family protein)
- FRO5 (ferric reduction oxidase 5)
- AT4G32510 (HCO3- transporter family)
- AT1G72180 (Leucine-rich receptor-like protein kinase family protein)
- AT5G01890 (Leucine-rich receptor-like protein kinase family protein)
- XIP1 (Leucine-rich repeat transmembrane protein kinase family protein)
- HSL1
- ZIP9 (ZIP metal ion transporter family)
- CBL8 (calcineurin B-like protein 8)
- HSL2 (HAESA-like 2)
- CESA4 (cellulose synthase A4)
- SHV2 (COBRA-like extracellular glycosyl-phosphatidyl inositol-anchored protein family)
- CESA10 (cellulose synthase A catalytic subunit 3 UDP-forming-like protein)
- ENODL11 (early nodulin-like protein 11)
- EFR (EF-TU receptor)
- AT5G63930 (Leucine-rich repeat protein kinase family protein)
- RLP29 (receptor like protein 29)
- AT1G73066 (Leucine-rich repeat family protein)
- ENT4 (equilibrative nucleoside transporter 4)
- COBL6 (COBRA-like protein 6 precursor)
- PEPR2 (PEP1 receptor 2)
- AT3G47580 (Leucine-rich repeat protein kinase family protein)
- AT4G26540 (Leucine-rich repeat receptor-like protein kinase family protein)
- RBOH F (respiratory burst oxidase protein F)
- PIP2;5 (plasma membrane intrinsic protein 2;5)
- COBL8 (COBRA-like protein 8 precursor)
- PIP2;4 (plasma membrane intrinsic protein 2;4)

Genes annotated directly: is active in, IBA | located in, ISS; IEA (69):
AT5G42120 RTFL10 AT1G54200 NHL1 AT1G70130 RTFL6 AT5G53380 AT3G45440 ARSK1 AT3G45330 AT3G59740 AT5G60310 AT5G03140 AT2G38995 AT2G43700 AT5G59260 EHB1 AT5G65600 AT5G64870 AT4G02410 AT5G06740 AT2G43690 AT1G72110 AT4G04960 AT5G59270
AT3G49190 RTFL11 RTFL8 AT3G53810 AT3G45420 AT1G73580 AT4G29050 RTFL12 WSD1 AT3G45390 DVL21 AT3G49200 AT1G70110 AT5G12050 AT3G59730 AT4G02420 AT5G55830 RTFL17 AT3G13980 AT1G44120 RTFL13 AT5G60270 RTFL20 AT1G70810 RTFL22
AT2G29250 AT5G60320 AT3G55550 RTFL16 AT5G12420 AT3G08870 HK1 AT5G16350 AT5G22490 NHL12 NHL2 AT5G01170 AT3G42800 AT1G66360 AT5G10530 YLS9 AT3G59750 AT3G49210 AT2G29220

Genes annotated directly: is active in, IBA | located in, ISS; IEA; ISM (5):
- AT1G69910 (Protein kinase superfamily protein)
- AT5G56040 (Leucine-rich receptor-like protein kinase family protein)
- GSO2 (Leucine-rich repeat transmembrane protein kinase)
- LLG2 (LORELEI-LIKE-GPI ANCHORED PROTEIN 2)
- RLP55 (receptor like protein 55)

Genes annotated directly: is active in, IBA | located in, ISS; ISM (17):
GLR2.6 GLR2.2 GLR1.1 GLR2.3 GLR1.3 GLR3.5 GLR2.5 GLR2 GLR2.9 GLR2.1 GLR2.4 GLR3.6 GLR2.7 GLR2.8 GLR1.4 GLR5 ATGLR1.2

Shown not to apply (7):
- ABCB26 (transporter associated with antigen processing protein 1): is active in, IBA
- APY1 (apyrase 1): located in, IDA PMID:22849572
- EXO70C1 (exocyst subunit exo70 family protein C1): located in, IDA PMID:28356503
- EXO70C2 (exocyst subunit exo70 family protein C2): located in, IDA PMID:28356503
- GRV2 (DNAJ heat shock N-terminal domain-containing protein): located in, IDA PMID:17971043
- MOT1 (molybdate transporter 1): located in, IDA PMID:18454190
- ROT4 : located in, IDA PMID:20826883

Complexes and other annotated entities (3):
- AMT1-1 - AMT1-3 heterotrimer, variant 1: located in, IDA PMID:23463773
- AMT1-1 - AMT1-3 heterotrimer, variant 2: located in, IDA PMID:23463773
- AMT1-1 homotrimer: located in, IDA PMID:17026539

Further genes annotated to more specific terms (19):
ABCI14, alpha-ADR, APG2, AT2G31440, AT3G28270, AT3G55720, AT5G05840, AT5G09310, AT5G28750, CCC1, HCF106, MIND, PS2, RIC1, RTNLB3, SNF7.2, SPC98, XLG3, YMF16
